Transcription factor: L3MBTL3 (L3MBTL histone methyl-lysine binding protein 3)
Species: Homo sapiens
Database: ChEA3 tissue library, endocrine glands
Content: genes co-expressed with the factor in samples of this tissue

Co-expressed genes (300):
TBC1D14, ATF7, PARG, PINK1, NEURL4, CCDC192, TMEM260, RP11-50E11.2, ZNF337, POLDIP2, BMS1, MAN2A2, RP11-89K11.1, FADD, CBY1, OPLAH, RNASE2, BRD3OS, ZBED1, SUGT1P1, TRIOBP, TLR2, ANG, LYPLAL1, ZNF512,
KCNJ8, MUSTN1, MYH1, CARD11, ZFTA, EIF4ENIF1, R3HDM2, DES, PCBP2, MEF2C, CACNA1C, MARK1, DPYS, GRIP2, AK1, PTCHD3P1, MYBPH, RP11-27I1.4, CHSY3, CALHM6, PGAM2, RP1-37E16.12, MYOT, SMAD1, AC108938.5,
GHRL, ARHGEF25, C14orf93, PPP1R9B, DCST1, FLVCR2, TTC36, FGF11, ABHD16A, CTD-2104P17.1, ENO4, AC010547.9, IFT70A, CDK3, MRPS31P4, GFOD3P, CFAP99, BBOF1, RP11-23J9.7, GAPDHS, ZNF839, STX17, AC093724.2, KLRA1P, LIAT1,
XXBAC-BPG181B23.6, CAPN3, RP11-434D12.1, CHRND, AC213203.1, REP15, SCAMP1, ABCB4, SUGT1, RP4-777O23.3, PRB3, GALNT11, IFNG, CLEC12B, NBPF1, FCGR1A, IDSP1, RP11-43F13.1, ZNF518A, SLC30A5, RP11-266K4.1, GJA5, LA16C-306E5.2, FHL1, RPS21P4,
TRGV3, KIAA0040, LMNTD2, ERLEC1P1, UCHL3, FAM90A2P, CELF6, GPR55, PFN1P3, GLUD1P3, NKX6-2, ENPP7P4, RP11-248C1.3, CD101, PFN1P8, LMAN1L, RP11-495P10.10, MICE, BRINP3, TMEM128, SUGT1P3, PFN1P6, RP11-1223D19.1, PGA4, AKTIP,
RP11-403I13.4, RP3-461F17.3, KRT5, RP11-551L14.8, COCH, CADM3, RNASE4, RP11-73B2.6, ZCCHC18, PARP4P3, RPL23AP1, RP11-1277A3.2, ALX3, CCPG1, SSPN, AC092835.2, TRPC5OS, RP3-465N24.5, RP11-903H12.5, KIZ, RP11-141C7.5, TRBV27, IGKJ2, AC007875.2, RP11-206L10.8,
TSTD3P, ENPP7P1, ERICH6, HDAC3, TRGV2, RP11-369J21.13, ZNF705EP, NT5DC1, RP11-204M4.2, DEFB109A, RP11-77K12.5, RP11-23J9.6, CDIPTOSP, TEX21P, BMS1P3, PGBD4P3, DDN, SERTM2, TSSK1B, CYP4F25P, AC027682.1, ITIH4, ANKRD18DP, RP11-382B18.5, XX-FW81066F1.2,
DEFB109D, RP11-236F9.2, RRN3P2, RP11-303G3.6, RNY4P13, ANTXRL, RP11-141C7.2, RPSAP41, RP5-937E21.8, BP-2171C21.2, MYLK4, IFITM4P, ZNF705A, RP1-172N19.1, AC096579.13, CCDC179, MIPEPP3, SYNM, BMS1P21, CTD-2547E10.6, MRPL35P3, ANKRD62P1, RP11-322E11.6, CXorf51B, ZFP90,
FAM236A, GS1-259H13.13, PPP1R2B, RP11-84A14.6, ALG1L2, RP11-402G3.5, BMS1P4, MBL1P, LRRC8B, OR2C3, SLC25A24P1, CALML3, SPINK7, RP11-392E22.5, RP4-614O4.11, XXBAC-BPG32J3.20, HCG27, SUN2, PPP1R2P1, UGT2B17, CDR1, DEFB109B, C1QTNF3-AMACR, RP11-322N21.2, ADAM7,
AL078584.1, RPL23AP51, CTD-2313N18.7, C5orf67, AC090958.5, NBPF5P, RP11-55J15.2, PRSS51, RP11-508N22.9, SAA2-SAA4, PIK3R6, DEFB131A, ITPRIPL2, RP11-407P15.1, RP11-343C2.7, HSFY2, RP11-119D9.4, PPP1R2, CLDN34, RNASE11, KCNJ10, GLUD1P2, PFN1P4, SH3BP1, FUT4,
RP11-403P17.5, CATSPERZ, RP11-794P6.2, ACKR5, RP11-402G3.3, RNF2P1, TUBA3D, SAA1, MRGPRF, MYL6B, AC007389.1, RP11-249L12.1, LILRA3, C16orf82, RPS4XP16, ADAP2, RP11-262H14.11, FMO2, TDH, VXN, DEXI, ENPP7P3, AGAP9, ZBTB45P1, RP5-905H7.10,
CTD-2285G11.1, ADGRG3, OR6E1P, RP11-403F21.4, ST7, ORAI3, BMS1P7, MED28P7, ZNF32, RPTOR, OR10R2, FGF7, SEPTIN2, ACTN3, RBBP4P2, AC098826.5, ULK4P1, ADIPOQ, RP11-702H23.2, SASH3, TP53TG3, GUCY2C, POMT1, GS1-114I9.3, EOLA1
